carnitine biosynthetic process
Bos taurus, Gene Ontology annotations

The chemical reactions and pathways resulting in the formation of carnitine (hydroxy-trimethyl aminobutyric acid), a compound that participates in the transfer of acyl groups across the inner mitochondrial membrane.

Identifier: GO:0045329
Synonyms: carnitine anabolism; carnitine biosynthesis; carnitine formation; carnitine synthesis; vitamin Bt biosynthesis; vitamin Bt biosynthetic process
Parent terms: is a amino-acid betaine biosynthetic process; is a carnitine metabolic process
Aspect: biological process
Evidence codes: IBA biological aspect of ancestor; IEA electronic annotation; ISS sequence or structural similarity

Genes annotated directly (4):
- ALDH9A1 (aldehyde dehydrogenase 9 family member A1): involved in, IBA; IEA
- SLC25A45 (solute carrier family 25 member 45): involved in, IEA
- BBOX1 (gamma-butyrobetaine hydroxylase 1): involved in, IEA; IBA
- TMLHE (trimethyllysine hydroxylase, epsilon): involved in, IEA; ISS; IBA
